Gene list: positive regulation of lipid transport
Species: Homo sapiens
Database: Harmonizome dataset GO Biological Process Annotations 2023
Description: Any process that activates or increases the frequency, rate or extent of the directed movement of lipids into, out of or within a cell, or between cells, by means of some agent such as a transporter or pore. (Gene Ontology, GO_0032370)
Link: http://amigo.geneontology.org/amigo/term/GO_0032370
Set type: biological process
Association: gene-biological process associations from curated gene annotations
Measurement: association by literature curation

Genes (12):
- ABCA12 (ATP binding cassette subfamily A member 12)
- ABCA3 (ATP binding cassette subfamily A member 3)
- ABCB4 (ATP binding cassette subfamily B member 4)
- ADIPOQ (adiponectin, C1Q and collagen domain containing)
- APOE (apolipoprotein E)
- CETP (cholesteryl ester transfer protein)
- LRP1 (LDL receptor related protein 1)
- NMB (neuromedin B)
- PRAP1 (proline rich acidic protein 1)
- PRELID1 (PRELI domain containing 1)
- TRIAP1 (TP53 regulated inhibitor of apoptosis 1)
- TSPO (translocator protein)
